Organism: Danio rerio
Source: Alliance of Genome Resources disease annotations
Further genes annotated only to more specific terms: 474
Evidence codes: IEA electronic annotation

Associated genes (5):
- nkx2-1 (NK2 homeobox 1): implicated via orthology, IEA based on NKX2-1 (Hsa)
- tert (telomerase reverse transcriptase): marker via orthology, IEA based on TERT (Hsa)
- pdgfra (platelet-derived growth factor receptor, alpha polypeptide): marker via orthology, IEA based on PDGFRA (Hsa)
- pgr (progesterone receptor): implicated via orthology, IEA based on PGR (Hsa)
- flt1 (fms related receptor tyrosine kinase 1): marker via orthology, IEA based on FLT1 (Hsa)

Disease: uterine disease
A female reproductive system disease that is located in the uterus.
Identifier: DOID:345
Synonyms: uterine diseases
Parent terms: is a female reproductive system disease
Child terms with annotated genes: McKusick-Kaufman syndrome (1); endometritis (6); endometrial disease (263); adhesions of uterus (3); cervix disease (280); endometriosis of uterus (7); placenta disease (45); Uterine Neoplasms (436)
